CC2D1A (coiled-coil and C2 domain containing 1A)
Homo sapiens, GTRD 20.06

Method: at least one ChIP-seq meta-cluster of the factor in the promoter, -1000 to +100 bp from the transcription start site

Bound genes (1817):
PRR11, TNRC6C-AS1, SNHG17, ZCCHC4, HEXIM1, WDR83OS, ENSG00000253603, POGLUT3, ETFDH, GORASP2, TPM4, UBE2I, CA1, NUMA1, AC092944.1, RGS5, SNRPB2, SNRPD1, RPRD1A, PTMS, APOL4, RAP2B, PIH1D2, KHDC4, SGSM1,
CEACAM7, FGF8, LNCMB1, EEF1A1P23, ENSG00000223831, STAG1, RAC3, SLU7, AL034548.1, ZNF263, SGIP1, STIL, NR3C1, ENSG00000233703, NT5DC2, LINC02432, SGK1, GYPB, DNAAF5, ARMC6, HEMGN, LRRC71, DCAKD, STT3A, FOXO3,
YPEL4, NAPEPLD, ENSG00000235494, KLF1, AC010654.1, ZNF7, ENSG00000260923, GFI1B, SLC14A1, OSBP2, CNTRL, KLK2, ZRANB2, TMPO-AS1, ENSG00000275386, FRG1, ERICH6, ENSG00000271616, ABT1, DOCK2, RNF146, DDX5, ENSG00000233656, AL139142.1, ERI2,
ENSG00000271741, PAQR4, ALG1L9P, TBC1D10A, MTERF1, RAMP1, RBMS2, LOC100133225, RPS15AP37, BASP1, ALKBH3, FCHSD2, KIF18B, PSMA3-AS1, RNVU1-32, AC104695.4, CT45A10, ENSG00000231770, COTL1, RAD1, TNFRSF8, SF3A3, ELL2, AC009720.1, SPG11,
RBM15, ELOVL2, LOC105370764, STAG3L1, AC009093.2, RHBDF1, ENSG00000279599, PDS5B, DET1, MIR548AW, SPIRE2, TFR2, LOC105379109, VILL, REX1BD, KCTD19, RDH10-AS1, COL1A1, RUNX1T1, ENSG00000267148, ERVE-5, KCTD10, AP001107.3, AC026191.1, SCAI,
GART, LY6G5C, LGI4, TNPO1, LINC02372, SLC36A1, RPL23AP51, NUP43, GIPC1, AP002383.2, KCNH4, CSTF1, C5orf47, ENSG00000216523, METAP1, ASCC2, ANO8, FKBP4, IST1, SPA17, SLC29A3, NIPSNAP3B, COPS5, GLUD1P3, GRSF1,
ENSG00000283627, RBM45, AC103724.3, GMPR, PRSS21, TMEM234, TRGV7, ABCA5, COX16, EVI5, RPL24P5, SP5, ENSG00000258038, ENSG00000246250, PRSS16, NDUFA2, MPND, RIMBP3, ENSG00000281348, FGF18, TBC1D9B, HINT3, FOXK2, DHCR24, TSPYL6,
FLJ33534, ARHGAP6, SP1, PSMB7, LOC101927687, ARHGEF17, EFHB, GK5, GNAT1, SMG1, SCAND3, SMARCAD1-DT, ENSG00000229498, ERAP1, IKBKB, SMIM2-AS1, SMG7, UBE2E1, SMCHD1, ZNF107, ASPM, RAB11FIP5, PIK3AP1, ENSG00000260342, EHD1,
GLUD1P2, GHRHR, ENSG00000258658, PLEKHG2, ELK4, MET, MAP2K3, S100A2, ENSG00000226954, IMP4, CDK18, AC023347.1, LOC124904542, PTGES3, DAZAP1, ENSG00000132204, PBLD, NFIX, SIAE, KISS1R, SNRPC, CCDC71L, ENSG00000273257, LINC01191, H4C8,
ENSG00000273179, KRR1, TSEN54, ZNF681, STX3, TICRR, AP001107.5, AC099508.1, FRG1-DT, BUB1, VIRMA-DT, ACHE, SHD, THUMPD3, AC100830.2, VPS29, BCYRN1, ZNF213, C4orf33, ENSG00000234142, LOC105371712, LINC03023, SECISBP2L, NCAPG, RNU6-169P,
ENSG00000197943, GSE1, AC018761.2, NSMCE2, NADK2, ENSG00000232909, RNF217, PPM1J, CCSER2, CACNA1A, SPTAN1, STON2, SSX2IP, KLK8, SDE2, CRADD, PABIR3, ACTRT3, GPBP1, AC104389.2, EEFSEC, MIR4252, TFPI, SGO2, PSMB6,
NDUFB7, KPNA4, YIPF4, FBXL5, LINC02577, KDM4A, LOC105369187, POU2F2, SNIP1, SLC26A4, AL034428.1, CDKL1, RING1, ENSG00000267265, ATP2B4, CDIPT, GRIN3B, LPIN3, RAPGEF3, LINC01149, NUDT13, LOC100130612, AP001972.4, B9D2, PDIA6,
SCOC, ENSG00000250264, RPL23AP21, LOC124900637, COL9A2, TNK2, CCDC144CP, WDR83, RNF26, AC008572.1, GYS1, BHLHE40, KIAA1143, MIPEPP3, RBM48, UBE2Q2P13, C11orf68, ATXN2, MRPL38, ENSG00000105793, TNFRSF10C, ATP5PDP1, IGLV6-57, NOL9, TMEM116,
BUB1B, ENSG00000266955, CCDC124, HNRNPM, FBXO34-AS1, LYL1, CIMIP5, AC103876.1, RBM17, EFNA4, AL365295.1, NLRP11, ENSG00000233836, ST6GAL1, GNAI2, ZBED11, ENSG00000230185, PTTG1, MRPL42P6, RN7SL382P, YBX1, ZNF212, ATP13A3, ZNF213-AS1, ASTL,
PEMT, ENSG00000276784, ZNF66, CBX3, RADIL, TMEM102, PPIL3, AC079801.1, ENSG00000245552, EID2B, INKA2, UBE2V2, CEP95, LINC00839, WRAP53, MTHFR, MEF2C-AS1, AP000474.1, BSG, ENSG00000234193, SCN1A, RHOBTB3, PDK3, CACNA1F, STAG1-DT,
SCAF11, RNU6-7, CTTNBP2, STAT6, NECAP2, GYPA, AL158152.2, RNY3P11, NEU4, CCNYL2, SCRN2, TANC1, CPT1B, ZSCAN30, TPRKB, H4C3, ENSG00000227706, MINCR, NDUFA3, NKAPD1, NUBP2, DGAT1, SEPTIN11, CTR9, AP3M2,
ENSG00000235945, HCP5, TCF7, UBASH3A, CASKIN2, BRD7, GDF5, LRBA, FAM50B, CHAC1, ATG10, AL590787.1, KIRREL3, AC110769.1, ENSG00000281938, MORF4L2, FBXL19, MIX23, LINC02367, ENSG00000124593, RN7SL784P, ENSG00000279886, UBXN8, LZTFL1, SH2D6,
SPRYD7, ZSCAN16-AS1, ENSG00000279122, PPP1R15A, CSTPP1, ENSG00000273297, DLL3, SLC22A5, PAOX, UNKL, GDF11, LINC00958, ASF1A, AFG2B, GIPC2, ENSG00000280303, H4C11, SEMA3B, BMS1P1, SACK1A, ANKRD36, DEDD, SP140L, CCNC, GIT1,
AL359710.1, ZNF341, USP1, BTF3L4, MCTS1, ALDH1A1, EFNA3, LOC105372738, AKR1E2, ZHX1-C8orf76, EXOC5, ENSG00000213228, DENR, TMEM191B, CCNB3, NECAB2, SESN3, IL23R, MIR4441, SCTR-AS1, AC142472.1, SP8, HYLS1, AC063965.1, KIF1B,
PLD2, ENSG00000224366, CDC20, SCN9A, KLHDC9, ENSG00000280440, RECQL, LAMP1, RASSF4, TGIF1, PLK1, CYP27B1, RGCC, KATNA1, TNFRSF14, EI24, LRRC4B, TNS1, HSD17B12, BMS1P4, AL358933.1, MIR138-1, AL109914.1, CCDC194, KLHL22,
ENSG00000231207, MIR7-3HG, EZH1, ZNF57, AC010333.3, RBM42, FXN, FAM241B, AC027279.2, RPS20, SAMSN1, KLHL20, RPL32P27, LOC101928894, FLJ46284, TRIP12, USP20, NME4, ENSG00000259354, AHI1, TACC3, ENSG00000255054, CCDC171, KCNIP2, AC022098.4,
MSMP, ENSG00000238164, ENSG00000257221, MTRF1, RNA5SP243, CCR5AS, JPT1, DCK, RUMY1, GTF2B, OPA1, PPP5D1P, TRAPPC3, ENSG00000262001, CPAMD8, ENSG00000250966, MAGOHB, ANKRD17, KLC4, EPCIP-AS1, ACTL6B, ENSG00000273674, NLGN2, ITGB5, RAB11B,
WWC2-AS1, ABCA4, CARM1, ASAH2B, VSIG1, LTBP3, COL4A2, STT3A-AS1, NDUFA5P3, SLC39A8, SPINT2, ACSM1, PEX1, RCHY1, GUK1, PLSCR2, MRPS33, COL23A1, LOC124902860, FAM133B, CHTF18, ACVR2A, UBE4B, SPEG, TAP2,
NRDC, PRO1804, IQGAP1, NABP2, MPZL2, C4orf46, MTRF1L, AGAP3, C11orf21, ENSG00000253981, ZNF594, SAMSN1-AS1, SAMD4A, TSC1, NR2F2-AS1, POU6F2, PRIM2, CLHC1, ENSG00000271938, DGKA, RAD9B, SMARCD1, KIF20B, FGD6, GPRC5B,
ZNF792, SEC31B, GPN3, UBA1, RAD9A, ZNF582, ZFYVE21, FBXO34, SAGE1, LRP6, EMC9, AIG1, POLR2C, TAS1R1, PEX3, SNORD54, GINM1, ENSG00000237643, MAP3K5, PARP16, SUN2, NCOA7, KDM3B, ENSG00000258230, MYLIP,
ABR, LOC124904687, ENSG00000202360, RERG, MTRES1, AC010894.3, XPNPEP1, ATR, LINC01778, KIF14, GTPBP3, FCHO1, ZNF282, ZNF165, ENSG00000258101, NEDD1, MICA, DCAF16, ENSG00000260493, RNU6-218P, ENSG00000233695, ZNF843, PRC1, SERPINI1, PPDPF,
HERC5, SEC22B, COMMD5, CSPP1, CD33, GPR199P, APOOL, NUCB1, CNOT6L, LINC01251, H2AX, ZNF43, CCDC144A, ZNF611, NIP7, RPS20P29, ENSG00000279174, FUBP1, NPDC1, GOLGA5, ENSG00000277112, SMG7-AS1, LINC00467, CGB1, KIAA1586,
TIPE2, EML2, SPATA24, PSTK, ANAPC16, SMYD3, MAPK6, H1-10, USP28, RNU4-13P, IFT80, MAP3K13, POLR2F-AS1, ENSG00000197912, FAM234A, IZUMO4, ENSG00000254067, ATG4D, SAT2, BUD31, H3P42, CPQ, TMEM51-AS1, ESR2, SUPT5H,
ZRANB2-DT, TMTC2, CENPE, ENSG00000280132, DDX56, EFNA4-EFNA3, EXTL3, PALM, AXL, CWC15, ENSG00000223620, TOLLIP, ANKRD27, QPCTL, MIR7-3, RPS15A, AC092431.1, CEACAM1, PAX6, TRMT13, LOC105371773, ENSG00000249359, DOCK7, ISG20L2, TGFB1I1,
AATBC, ENSG00000231703, RBM15-AS1, ANK3, SAAL1, MED23, KLHL26, HDAC9, FAM178B, CLTC, LINC02733, ART5, CHCHD2, TRAPPC14, ENSG00000228709, DEPDC5, RPUSD2, ADGRG7, SPINK4, PARP6, NAF1, H4C12, PIP5KL1, AC010319.5, TAFA2,
SLC10A5, ENSG00000282024, TBC1D5, AL392086.1, TRAPPC12, AP1G1, ACP5, BRD3OS, PRCP, CKAP5, CDCA2, G2E3, RFC3, UBE3B, SPTA1, PDLIM7, TRPV2, Z82214.1, CTHRC1, SFMBT2, HDAC2, MTMR9, SRD5A3-AS1, PAXBP1, AP005262.2,
ADRA2A, HMGB2, SFRP5, TMEM82, ENSG00000283352, ENSG00000225632, SPIN4, TBC1D19, MAN2A2, BMS1P4-AGAP5, BRPF1, RRM2, ARHGAP11B-DT, CLP1, INTS2, PRAME-AS, NEDD4L, TLCD1, ZNF182, NOL12, DVL3, CACYBP, ATG5, AC090826.2, LINC01128,
ENSG00000235189, RNVU1-26, VIRMA, TSLIG3B, H2AC15, ENSG00000257818, PUM3, AC005256.1, HOXC10, SF3B5, CMTR2, LMNB1, POLH, ENSG00000260173, CTXND2, INVS, ENSG00000256164, DNAJB4, UBE2T, PRR5, CD8A, EXD1, CSK, GORASP1, BCAR3,
ARHGEF2, PREX1, ANO10, ZNF582-DT, ENSG00000258285, MDK, TBC1D4, VPS16, SV2B, AC009961.1, HMBS, WEE2-AS1, NRXN2, TIMM9, CUL3, CHCHD10, RAC2, CAT, CCDC137P1, DRC2, CSHL1, ATL2, DCTN4, CDC20-DT, ARHGAP9,
ENSG00000228327, PKN1, AL009181.1, PDCD6IPP2, TRAPPC9, LINC03102, NPRL3, STAM2, ZNF821, ENTPD1-AS1, GRIN2A, TTC5, ZNF594-DT, EPHB3, RN7SKP168, COQ3, ARID4A, ENSG00000276718, RN7SKP192, ZYX, DMAP1, MED4, AIMP1, AC106744.1, PTH2,
RGS9, ENSG00000215790, ARMC7, ENPP3, DCAF17, SMC4, MMP15, KDM4D, RBM4B, HDDC2, ENSG00000148362, TOMM40L, PRMT3, SPMIP8, ENSG00000263809, FAXDC2, ENSG00000274430, LUC7L2, ENSG00000201533, LYN, CDAN1, HMGCS1, KBTBD4, CTDSP1, SACK1D,
RPL5, Y_RNA, TMC5-AS1, TLDC2, ENSG00000254929, AL158151.3, HES1, DENND1B, ZBTB38, ENSG00000263370, RPL22L1, RNU6-992P, SNORD3J, TMC4, ENSG00000267334, MTHFSD, ARMH4, WDR12, CENPF, CNEP1R1, MS4A6A, RAB33B-AS1, TECPR2, TRMT10B, ATRN,
LINC00680, FHIP2B, OSGIN2, PNMT, TMEM51, CEP192P1, AC067930.1, GSTP1, UBALD2, LYST, BCL2L11, NR2C1, RPS27A, MAML2, NUDT19P5, CDIPTOSP, SRGAP3, ZGPAT, LINC03021, MCF2L2, ENSG00000258665, LINC01409, METTL8, PDRG1, MECOM,
ENSG00000224358, ZNF451, C2orf69, PRIMPOL, EFNB1, ATP8B1-AS1, PSMD14, AC254633.1, CATIP, LDLRAD2, GMPPB, RAB27A, AURKA, CLBA1, KIF15, AC004917.1, NLRP4, NICN1, OARD1, POP4, LOC124904890, ENSG00000223419, CHIT1, DCTPP1, HSD17B14,
ENSG00000225506, NUDT3, NPFFR2, MATN1, TMEM120B, CASP10, AP4E1, ENSG00000237980, TNPO3, AC007923.1, H2BC15, PRKCSH, RHBDD1, STPG1, NBEAL1, NFYA, QTMAN, HLA-E, ICMT-DT, ENSG00000254979, ENSG00000249795, ENSG00000249406, DDX18, LOC107984948, ENSG00000238166,
ENSG00000225511, ADAR, RC3H2, VWA7, ENSG00000253445, PRKD2, AGRN, TOGARAM1, FIRRM, HMGB3, PRKAR2A-AS1, ENSG00000227773, FAM131B-AS2, SLC39A10, MED13, ZNF148, ZNF221, SLC60A1, ZNRF1, NABP1, RCC1L, AAMP, VCF2, FAM43A, AC082651.4,
CD99L2, PLAC1, CAPN2, TMCC3, CRABP2, KCTD9, LINC01124, TCF4, NUP155, TKFC, ZNG1A, RNY4, BMS1, TRMT1, NDUFAF6, ENSG00000196951, TESC, ZNF267, PIGC, GALK1, SON, SUCLG2, AGGF1, AC083880.1, ZNF280C,
ALAD, AQP8, HNRNPA2B1, MAPRE1, TCERG1, TTC19, TRIM33, ZNF546, UHRF2, HIST1H3B, ZNF138, TTC32, C6orf89, FAM135A, C14orf119, MEMO1, DEF6, SLC71A3P, HDGFL3, PNKD, PCBP1-AS1, SPTB, HUS1, MAP3K12, TAL1,
RABEP2, AC010761.6, E2F5, ATF6, ENSG00000204055, LGR6, COG8, SLC48A1, LINC00240, LOC100506474, GOLT1B, SLC38A5, SRFBP1, UBE2O, RASGRP4, MTCP1, PDE7B-AS1, IK, PWWP3A, ENSG00000257808, ACSM3, FOXO4, DAB1, TMED10, AQR,
PRR14, AC009570.1, ADAT2, IL6ST, ENSG00000267986, PTCH1, TENT4A, C10orf88, SPACA5, CCDC9B, PKIB, ARL4A, ENSG00000282996, NPR1, RAB3IL1, ATP5MC3, LAS1L, PDE4C, ZNF583, CORO1A, HID1, TARBP2, DUSP13B, TTC14-DT, PRELID3BP5,
NFYB, LINGO1, AL160408.3, FOXA1, RPS2P46, ZC3H7A, GGA3, ENSG00000236307, ENSG00000274823, CHD9NB, CA11, NUP54, LRP4, MGRN1, ENSG00000245958, ELOVL5, RAPGEF6, AGFG1, NFKB1, WEE1, H4C5, KCP, ENOSF1, RSBN1, ENSG00000266302,
CGB2, SLC25A45, VPS37C, MED15, MEN1, LOC105379327, CASS4, LSR, KYAT3, ENSG00000163156, MAP3K7, ENSG00000254536, PA2G4, TMEM140, MIS18BP1, XK, AL133372.2, ENSG00000264138, TUBA1C, MFN1, ZNF391, HERC1, ZCCHC24, LOC124906712, PRR23B,
CDK12, ANAPC15, TFAP2A, AP001266.2, HGFAC, LOC124904769, LOC105371789, PBK, HOXB9, YWHAH, DHX33, HBG1, PSORS1C1, HDAC11, NIPA2, DRAP1, ENSG00000224321, ENSG00000268357, SCLT1, AP003498.1, DIAPH1, NDUFS4, GFM1, LINC01929, LOC127814295,
JPX, ENSG00000255376, RNA5SP146, H2AZ2-DT, NAPRT, GPR158, MMUT, GAL3ST4, GPR162, PPIG, AL356488.2, DENND2C, AC011815.1, SEH1L, PRRC2C, CRISP1, TRGV3, ENSG00000279884, SEPTIN7P13, HDAC6, BLOC1S3, PYROXD1, PISD, EIF4E, ERCC1,
RNF216, MERTK, ITGB2, ITGA3, H4C2, CD53, BCL9, JMJD1C, TESK2, MNAT1, LINC02603, NBN, ERICH6-AS1, TXNDC12, PRPF3, ITPR1, CLCN3, LDLRAP1, AC084398.2, FER, KCNH2, API5, MPST, VARS2, BAZ2A,
HECTD4, ENSG00000230641, TTC34, RNF216P1, ELOVL2-AS1, RPL5P11, FRG1HP, H2BC9, AC091062.1, UBASH3B, MOV10L1, HIBCH, OMA1, FGF7, LINC00853, C2CD2L, ENSG00000262879, STK10, ZBTB42, KLHL28, PIF1, ATG16L1, ENSG00000267736, ZNF493, MIR1205,
PDCD10, ENSG00000233203, AC139493.2, CHEK1, ENSG00000235371, TLE5, SKA2, ACSL6, ENSG00000198948, RNF215, ENSG00000272459, ENSG00000278077, KIFAP3, GFOD2, ULBP2, ZSCAN9, IGFL4, CT45A1, GNA11, DLG3, ENSG00000225969, ATG101, PIGL, BCL2L1, LCN8,
ZPR1, ENSG00000235243, CCRL2, CENPW, IGF2BP3, ENSG00000279708, SLC1A4, ACP3, ARID2, ENSG00000004866, CIB4, KLF13, TTC21B, CPOX, TDH, GNG5, CHODL, UBE2S, ENSG00000241146, VPS13B, SCIN, TSPEAR-AS1, ZNRF2, AC233992.1, ENSG00000224322,
LINC00620, ENSG00000267335, MRPL39, PTPDC1, RAB11A, VMA22, CEBPZOS, AF241728.1, NGDN, GATAD1, AGO2, ENSG00000237298, RNVU1-28, ENSG00000231328, HOXB5, MSANTD4, MYL6B-AS1, ATP13A4, SNX11, ENSG00000224063, COASY, SRSF3, KIAA0586, SMARCC2, SHBG,
RFESD, ATAD2, C20orf203, MYO7A, MTG2, LINC02615, ENSG00000248821, VPS13B-DT, EPHB6, XPO5, ENSG00000151327, KIAA1958, AC093503.1, ZFPM2, SYNCRIP, MARCHF2, GPR156, TDP2, LOC105370061, ENSG00000233547, CASC11, NFE2L2, ENSG00000272259, DCAF4, ENSG00000233975,
PPM1B, SCARA5, STARD4, TKT, LOC124904154, LOC100288637, RBMXL1, TMEM245, TBCK, TTC14, H3C7, SLC7A7, TCP11L2, AL691403.2, AC009053.2, RMND5A, TAF1C, TOMM20L, ENSG00000273049, ATP6AP1, TNFRSF21, MIR4729, GET4, L3MBTL1, MTOR,
NUF2, CITED4, KAT7, RGS9BP, TMEM64, MIR4766, TRIP4, NOP16, ENSG00000255254, OR4K17, KBTBD8, NUTM1, AMN1, TST, CDC37, LINC00896, NES, ENSG00000272994, ECT2, ITFG2-AS1, ENSG00000177418, TMEM248, ARHGEF12, GTF2H4, LRP4-AS1,
PCBP2, CFAP43, PXMP4, ENSG00000225880, LINC01132, HIF1AN, PRR36, ZMYM6, FAM216A, MBOAT7, NRBF2, FBXO36, S100A11, MB, SPAG4, CLEC11A, RPS4X, FKBP8, PRPF18, FMO4, TP53I11, ENSG00000245526, MCCC2, ZHX1, EGFL7,
ABCC12, SOCS2, FBXO17, PKIA, ARFRP1, AC099524.1, KCNAB1, RELT, RPUSD1, CRPPA, CNOT10, CNGA4, RIC8B, ENSG00000257767, ENSG00000251151, TMEM35B, FBXO5, TMEM260, CHP1, ARL6IP1, TPH2, MIR4999, SSBP1, MARK4, DHRS4-AS1,
RHOC, SPSB3, C5AR1, RPS7, ATF6-DT, STAT2, TMEM191A, AL080276.2, WNK4, SAXO5, TRAPPC6A, FAUP4, NKIRAS2, AC024651.2, DNAJB2, ZNF100, KIRREL2, GOLPH3L, AL390066.1, NDUFAF4, Metazoa_SRP, ENSG00000272645, PVALEF, NOS3, ENSG00000223458,
ARF6, UBA7, ANKRD46, WDR36, CARMIL2, ICMT, MIR548AQ, SYT12, ATP1B1, VPS35L, CEP120, PTK6, PCLAF, ENSG00000269721, MARCHF7, TCTN3, RNF43, CPXM1, HBQ1, TNPO2, MIR4672, ANGPT1, ENSG00000255790, ATP5MFP1, CFAP74,
USP12, UGT8, EPC2, THUMPD1, RPL26, GAPDHP16, ZNF268, CTSB, ATG12, EIPR1, ENSG00000271991, CIC, ZNF114, ENSG00000225760, SNRPD2, TMEM14B, GSTO2, ENSG00000283142, SLC35E4, TMCO1, FAM89B, ENSG00000267325, CCDC13-AS2, UQCC5, ARMC12,
CELF1, ARMC1, VEGFA, ACBD4, SORBS1, ENSG00000223768, PBX1, FAM193B, NEK5, CFAP69, CRPPA-AS1, ENSG00000260498, SPC25, BUB3, AC074286.1, ENSG00000280247, AL022313.2, FAM117A, RPAP1, AL162591.2, MIR4276, ENSG00000237947, ENSG00000223398, WIPI2, ACSL3,
GAD1, SMIM12, MSRB2, SLC9A1, MIR7977, DENND4A, FKBP14, TASOR2, CASP3, BRSK1, PRKD1, SEMA4B, LOC124904478, AC006504.7, AL731577.1, AL033504.1, MIR7849, ENSG00000225046, PRKAR1A, STAG3L3, WASHC5, AC096920.1, AC068389.2, HMGB1, ENSG00000256030,
MTCL2, DDAH2, GDF15, CENPQ, HEPH, NUP42, CIT, AP000944.1, ABHD5, PHF14, LETMD1, GON7, HNRNPUL1, SLC16A5, ENSG00000280340, RHOT1, EHBP1, MYL4, GLRA1, PCDH1, PSMD14-DT, LOC101927769, SP7, TBC1D12, TXNIP,
NDUFS3, ZNF833P, BPTF, PLPP6, ISL2, RNFT2, VPS37D, PRAME, NOP10, DCAF13, SRGAP2, FOSB, BMAL1, GMIP, ZNF20, ENSG00000259054, SMARCAD1, ADAM15, ENSG00000254363, CEP295, SLC17A7, CDK1, OLFM1, SULT6B1, ENSG00000237193,
SIX4, LINC01504, LINC00856, B4GALT3, FNDC5, ENSG00000279744, STAP2, TIMM17A, SCARNA2, ENSG00000269580, ELL, RINT1, ENSG00000268784, RFC1, ENSG00000272617, AHSP, RACGAP1, SLC25A32, ENSG00000248334, DMTN, GRM7, AL158847.1, NRN1L, CALM3, ENSG00000237004,
NCK2, SPRED1, ENSG00000253394, ZBTB40, CENPL, IL1R1, CTCFL, MBL1P, TNNT1, PTPMT1, UXT, POLD4, MYO3B-AS1, TBX10, TMEM181, CENPC, DIP2B, RNA5S6, MIR7153, SMG6, LINC00624, KMT5A, RHEB, ABCA15P, ENSG00000244310,
INCENP, ESPL1, ENSG00000267952, TPI1P2, SCG3, LRRC36, NXT2, UROS, HOOK2, PDAP1, RUFY3, SPATS2, REXO5, PCGF5, ADD1, AL137856.1, NRG2, DARS2, ENSG00000228624, MLLT1, LIMD1, H4C4, ZSCAN12, CLEC16A, TSLIG2,
PGBD4, RPS20P28, PCCA, FRS3, ETS2, PIK3R1, FAM161B, ECHDC2, POP7, HOXC5, MIR8089, ENSG00000154874, CHRNE, CCNA2, YJU2, HKDC1, GYPE, ANKRD54, ADSL, ZAR1L, MIR130AHG, INSL6, LOC101927344, SASS6, CCDC157,
NPL, SPRING1, EXOSC6, ENSG00000203761, BRCA2, RNU1-38P, MYL6, PIAS1, RNU6-925P, TPK1, MGAT4B, FAM89A, CCNG2, AC126175.2, CNOT3, SLC1A5, SMIM36, RNA5SP324, CCNJL, LOC124900433, EMC7, LMNB1-DT, TEX41, TMEM18, ENSG00000230731,
RNF24, GH1, NOX5, ZNF271P, CCN1, LINC02281, ENSG00000241721, PTK7, ADAMTS14, FAM162A, HERC2P2, TBL2, LOC101929657, PNPT1, UBE4A, GTF2IP12, KHNYN, C17orf58, CCDC86P2, LOC124900316, ELP3, ATP6V0A2, PPARD, STK38L, PLEKHA8,
ACSS2, RPS16, ENSG00000283189, COL16A1, CACNA1H, SSB, BAHCC1, SEPTIN9, TSEN34, ENSG00000223782, AP001893.3, LINC02772, NFE2, LINC00229, ISLR2, CYB5B, UCA1
